Organism: Arabidopsis thaliana
Source: Gene Ontology annotations
Aspect: cellular component
Evidence codes: HDA high-throughput direct assay; IBA biological aspect of ancestor; IDA direct assay; IEA electronic annotation; IMP mutant phenotype; ISS sequence or structural similarity; TAS traceable author statement

Genes annotated directly (384):
- RHL1: located in, IDA PMID:9649505
- MTO3: located in, HDA PMID:15496452
- AT4G12810: located in, IDA PMID:28575660; IEA
- ATE2F2: located in, HDA PMID:15610358
- SAM-2: located in, HDA PMID:15496452
- AUR1: located in, HDA PMID:15469496
- NAC052: located in, HDA PMID:15496452
- AT2G40430: is active in, IBA | located in, IDA PMID:32913045; ISS; IEA
- AT3G09200: located in, HDA PMID:15496452
- AT5G10010: is active in, IBA | located in, HDA PMID:15496452; IDA PMID:25329561; IDA PMID:41431286; IEA
- emb2386 (Ribosomal protein L19e family protein): located in, HDA PMID:15496452
- AT1G04480: located in, HDA PMID:15496452
- MPPBETA: located in, HDA PMID:15496452
- AT1G34030: located in, HDA PMID:15496452
- TPPJ (Haloacid dehalogenase-like hydrolase (HAD) superfamily protein): located in, IDA PMID:24800789
- FIB1: located in, IDA PMID:10806224; HDA PMID:15496452; IEA; ISS PMID:10829025
- ASIL1: located in, HDA PMID:15496452
- AT5G40340: located in, HDA PMID:15496452
- AT4G23910: located in, IDA PMID:30700540
- AT1G26880: located in, HDA PMID:15496452
- U1A: located in, HDA PMID:15610358; IEA
- AT5G35910: is active in, IBA | located in, IDA PMID:18285452; IEA
- RIN1: located in, HDA PMID:15496452
- ATPQ: located in, HDA PMID:15496452
- AT5G08690: located in, HDA PMID:15496452
- UBP26: located in, HDA PMID:15496452
- AT3G62840: located in, HDA PMID:15496452
- AT3G03920: located in, HDA PMID:15496452; IEA
- AT1G52930: is active in, IBA | located in, IDA PMID:25605960; IEA
- NRPB3: located in, HDA PMID:15610358
- AT4G00390 (DNA-binding storekeeper protein-related transcriptional regulator): located in, HDA PMID:15496452
- CHR38: located in, IDA PMID:17526749; IEA
- AT4G22380: located in, HDA PMID:15496452; IEA
- AT1G77570: is active in, IDA PMID:23961845
- RAN2: located in, HDA PMID:15496452
- LARP6c: located in, IDA PMID:34124761
- EIF4E: located in, HDA PMID:15610358
- AT3G15460: is active in, IBA | located in, IDA PMID:25605960; IEA
- J3: located in, HDA PMID:15496452
- ROP1: located in, HDA PMID:15469496
- AT3G11510: located in, HDA PMID:15496452
- AT1G65030: located in, HDA PMID:15496452
- AT5G05210: is active in, IDA PMID:37316549; IBA
- Y14: located in, HDA PMID:15496452; IEA
- AT2G41620: located in, HDA PMID:15496452
- AT5G46070 (Guanylate-binding family protein): located in, HDA PMID:15496452
- AT1G20580: located in, HDA PMID:15496452
- AT2G39260: located in, IDA PMID:19602621; IEA
- CKA3: located in, IDA PMID:16926165; IEA
- AT3G24715: located in, IDA PMID:27641502
- emb2171: located in, HDA PMID:15496452
- TOPP3: located in, HDA PMID:15610358
- AT3G07200: located in, IDA PMID:24255109
- SmD3: located in, HDA PMID:15496452
- OFP5: located in, IDA PMID:15781858
- AT3G14190: located in, IDA PMID:26272661
- MAPKKK6: located in, IDA PMID:15292395; IEA
- YAO: located in, HDA PMID:15496452; IDA PMID:20699009; IEA
- ARAC5: located in, HDA PMID:15469496
- AT3G22490: located in, IDA PMID:12175017; IEA
- RPS18C: located in, HDA PMID:15496452
- AT3G09680 (Ribosomal protein S12/S23 family protein): located in, HDA PMID:15496452
- SCL33: located in, HDA PMID:15496452
- AAC1: located in, HDA PMID:15496452
- AT1G80750: located in, HDA PMID:15496452
- RUXF: located in, HDA PMID:15496452
- SWA1: is active in, IBA | located in, IDA PMID:15980260; IEA
- AT3G11500: located in, HDA PMID:15496452
- TRB1: located in, IDA PMID:19947985; IDA PMID:26721861; IEA
- AT2G47610: located in, HDA PMID:15496452
- AT5G10980: located in, IDA PMID:25086063; IEA
- AT3G04230: located in, HDA PMID:15496452
- ATG2: located in, HDA PMID:15496452; IDA PMID:30576513
- RAB28: located in, IDA PMID:12175017
- AT1G76600: located in, HDA PMID:15610358
- AT2G16360: located in, HDA PMID:15496452
- NOF1: located in, IDA PMID:20877469; IDA PMID:27792779; IEA
- AT4G26600: is active in, IBA | located in, HDA PMID:15496452; IEA
- DIM1A: is active in, IBA | located in, IDA PMID:22829145; IEA
- RACK1C_AT: located in, HDA PMID:15496452
- AT3G62530: located in, HDA PMID:15496452
- UAP56a: located in, HDA PMID:15496452
- AT5G20160: located in, HDA PMID:15496452; IEA
- AT5G48240: located in, HDA PMID:15496452
- PP2A-4: located in, HDA PMID:15469496
- UPF3: is active in, IBA | located in, IDA PMID:19602621; IEA
- ARP4: located in, HDA PMID:15496452
- RBL: is active in, IBA | located in, IDA; IDA PMID:30338215; IEA
- TUA6: located in, HDA PMID:15496452
- LPD1: located in, HDA PMID:15496452
- HTB9: located in, HDA PMID:15496452
- AT5G14520: located in, IDA PMID:23909681; IEA
- HD2C: located in, HDA PMID:15496452; IDA PMID:16553900; IEA
- PCNA1: located in, HDA PMID:15610358
- SUVR4: is active in, IBA | located in, IDA PMID:17020925; IEA
- SGA2: located in, IDA PMID:25086063; IEA
- HIRA (histone chaperone HIRA-like protein): located in, IDA PMID:25086063; IEA
- HTA6: located in, HDA PMID:15496452
- RDR2: located in, IDA PMID:16839878; IDA PMID:22302148; IEA
- HDT4 (histone deacetylase-related / HD-like protein): located in, HDA PMID:15496452; IEA
- AT5G22440: located in, HDA PMID:15496452
- AT4G03090: located in, IDA PMID:23641115; IEA
- SE: located in, HDA PMID:15496452
- TUB2: located in, HDA PMID:15496452
- FH6: located in, HDA PMID:15469496
- EB1C: located in, HDA PMID:15469496
- EMB2296: located in, HDA PMID:15496452
- AGO4: located in, IDA PMID:16839878; IDA PMID:22302148; IEA
- AT4G00270: located in, IDA PMID:12535344; IEA
- AT3G06700: located in, HDA PMID:15496452
- UBQ9: located in, HDA PMID:15496452
- BIP2: located in, HDA PMID:15496452
- AT5G67630: located in, HDA PMID:15496452
- ATRPAC42: located in, HDA PMID:15496452
- AT1G54440: is active in, IBA | located in, IDA PMID:18285452; IEA
- NUP155: located in, HDA PMID:15496452
- AT4G10970 (ribosome maturation factor): located in, IDA PMID:30700540
- ASY3: located in, IDA PMID:22319460
- AT5G54910: located in, HDA PMID:15496452
- AT5G66540: located in, HDA PMID:15496452; IEA
- PCK1: located in, HDA PMID:15496452
- BPC6: located in, IDA PMID:21347358; IEA
- AT3G58510: located in, HDA PMID:15496452
- AT2G45710: located in, HDA PMID:15496452
- SK4: located in, HDA PMID:15610358
- DOT2: located in, HDA PMID:15496452
- SPT16 (global transcription factor C): located in, HDA PMID:15496452
- AT5G02570: located in, HDA PMID:15496452
- APEM9 (3-phosphoinositide-dependent protein kinase-1): located in, HDA PMID:15610358
- RPL5B: located in, HDA PMID:15496452; IEA
- AT4G34670: located in, HDA PMID:15496452
- LINC3: located in, HDA PMID:15496452
- RABE1b: located in, HDA PMID:15496452
- AT2G28510: located in, HDA PMID:15496452
- AT5G02870: located in, HDA PMID:15496452
- AT1G08410: located in, IDA PMID:25319368
- PUM24: is active in, IBA | located in, HDA PMID:15496452; IDA PMID:20214804; IDA PMID:29031033; IEA
- NUA: located in, HDA PMID:15496452
- PFL (Ribosomal protein S13/S18 family): located in, HDA PMID:15496452
- AT1G33120: located in, HDA PMID:15496452
- SR34a: located in, HDA PMID:15496452
- RPL23AA: located in, HDA PMID:15496452
- ROP2: located in, HDA PMID:15469496
- AT5G64680: located in, HDA PMID:15496452
- AT1G24310: located in, HDA PMID:15496452
- HEB2: located in, IDA PMID:15883832; IEA
- FVE: located in, HDA PMID:15496452
- HSC70-1: located in, HDA PMID:15496452
- PRH75: is active in, IBA | located in, IDA PMID:15133128; HDA PMID:15496452
- NSN1 (GTP-binding family protein): is active in, IBA | located in, HDA PMID:15496452; IDA PMID:22357616; IEA
- ATP3: located in, HDA PMID:15496452
- AT5G60800: located in, IDA PMID:25913773; IEA | part of, IDA PMID:25913773
- AT5G35530: located in, HDA PMID:15496452
- AT1G79150: is active in, IBA | located in, IDA; IDA PMID:30338215; IEA
- U2A': located in, HDA PMID:15496452
- AT3G15010: located in, HDA PMID:15496452
- DCL3 (dicer-like 3): located in, IDA PMID:16839878; IEA
- EDA25: located in, IDA; IDA PMID:19734265; IEA
- IMP4: is active in, IBA | located in, TAS PMID:14505352
- AT2G44860: is active in, IBA | located in, HDA PMID:15496452; IEA
- HTB2 (histone B2): located in, HDA PMID:15496452
- RSZ22a: located in, HDA PMID:15496452
- AT2G44120: located in, HDA PMID:15496452
- GAPC2: located in, HDA PMID:15496452
- AT2G19940: located in, HDA PMID:15496452
- MBF1A: located in, IDA PMID:16283071; IEA
- AT5G09510: located in, HDA PMID:15496452
- TAP38 (thylakoid-associated phosphatase 38): located in, HDA PMID:15610358
- AT4G02840: located in, HDA PMID:15496452; IDA PMID:26842463; IEA
- ATL5: located in, IDA PMID:12711688; IDA PMID:18305007; IEA
- AT2G33370: located in, HDA PMID:15496452
- AT1G66650: located in, IDA PMID:24255109
- WRKY46: located in, HDA PMID:15610358
- TRB2: located in, IDA PMID:19947985; IEA
- EDA7: located in, HDA PMID:15496452; IEA
- AT1G09690: located in, HDA PMID:15496452
- AT3G09630: located in, HDA PMID:15496452
- AT5G08180: located in, HDA PMID:15496452; IEA
- IQD20: located in, IDA PMID:28115582; IEA
- BBX16: located in, IDA PMID:23314820
- AT1G77310: located in, IDA PMID:25086063; IEA
- AT4G19610: is active in, IBA | located in, HDA PMID:15496452
- AT1G45000 (AAA-type ATPase family protein): located in, HDA PMID:15496452
- NUC-L2: is active in, IBA | located in, IDA PMID:17108323; IDA PMID:24668745; IEA
- AT3G07590: located in, IDA PMID:26842463; IEA
- NAP57: located in, HDA PMID:15496452; IEA
- AT2G07698: located in, HDA PMID:15496452
- AT4G17390: located in, HDA PMID:15496452
- AT3G07930: located in, IDA PMID:35061303
- GAMMA-H2AX: located in, HDA PMID:15496452
- SYN3: located in, IDA PMID:17488242; IDA PMID:22381039
- SUVR1: is active in, IBA | located in, IDA PMID:17020925; IEA
- MAC3A: located in, HDA PMID:15496452
- LOS1: located in, HDA PMID:15496452
- EMB1968: located in, HDA PMID:15496452
- AT3G07170: located in, IDA PMID:30576513
- AT2G44510 (CDK inhibitor P21 binding protein): located in, HDA PMID:15496452
- EIF4A1: located in, HDA PMID:15496452
- ATB' DELTA: located in, HDA PMID:15610358
- AT3G11964: located in, HDA PMID:15496452; IDA PMID:23382868; IEA
- AT4G25210: located in, HDA PMID:15496452
- PKT3: located in, HDA PMID:15496452
- AT3G47370 (Ribosomal protein S10p/S20e family protein): located in, HDA PMID:15496452
- AT3G58660: is active in, IBA | located in, HDA PMID:15496452
- AT3G49910: located in, HDA PMID:15496452
- AT1G74060: located in, HDA PMID:15496452
- HTA7: located in, HDA PMID:15496452
- AT2G30620: located in, HDA PMID:15496452
- STV1: colocalizes with, IDA PMID:30186745 | located in, HDA PMID:15496452; IEA
- AT2G38250: located in, HDA PMID:15496452
- AT3G62310 (RNA helicase family protein): located in, HDA PMID:15496452
- AT1G09590: located in, HDA PMID:15496452
- MAB1 (Transketolase family protein): located in, HDA PMID:15496452
- AT5G51300: part of, IDA PMID:28432478
- AT3G46320: located in, HDA PMID:15496452
- HIS4: located in, HDA PMID:15496452
- AT3G53170: located in, HDA PMID:15496452
- AT3G05060: located in, HDA PMID:15496452; IEA
- CKA2: located in, IDA PMID:16926165; IEA
- AT4G29390: located in, HDA PMID:15496452
- AT1G67430: located in, HDA PMID:15496452
- HTB4: located in, HDA PMID:15496452
- eIF6A: located in, HDA PMID:15496452; IEA
- AT5G15520: located in, HDA PMID:15496452
- AT5G14610: located in, IDA PMID:30576513
- BIK1: located in, HDA PMID:15610358
- AT5G59690 (Histone superfamily protein): located in, HDA PMID:15496452
- OLI2: is active in, IBA | located in, IDA PMID:29375609; IEA
- AT2G40360 (Transducin/WD40 repeat-like superfamily protein): located in, IDA PMID:23909681; IEA
- RSZ22: located in, IDA PMID:15686520; IEA
- PPAN: is active in, IDA PMID:37146691 | located in, IDA PMID:28776932
- NOP10: located in, IDA PMID:15133128; HDA PMID:15496452; IEA
- CKA1: located in, IDA PMID:16926165; IEA
- CDC48: located in, IDA PMID:18660433
- AT5G04600: is active in, IDA PMID:37316549; IBA | located in, HDA PMID:15496452; IEA
- PGY2: located in, HDA PMID:15496452
- EMB2777: located in, IDA PMID:27792779; IEA
- MFP2: located in, HDA PMID:15496452
- HDA15: located in, IDA PMID:32878973
- NUC-L1: is active in, IBA | located in, HDA PMID:15496452; IDA PMID:17286797; IEA
- EMB3105: located in, IDA PMID:19112492
- ROS3: located in, IDA PMID:18815596; IEA
- IQD23: is active in, IBA | located in, IDA PMID:28115582; IEA
- SUVR2: is active in, IBA | located in, IDA PMID:17020925; IEA
- RH20: located in, IDA PMID:38971466
- AT2G37190: located in, HDA PMID:15496452
- AT3G23620: is active in, IBA | located in, HDA PMID:15496452; IDA PMID:30210511; IEA
- AT1G54850: located in, HDA PMID:15496452
- AT5G16130: located in, HDA PMID:15496452
- AT3G16840: is active in, IBA | located in, IDA PMID:37310806
- AT3G09500: located in, HDA PMID:15496452
- AT1G31660: is active in, IBA | located in, IDA PMID:23382868; IEA
- EIF4A-III: is active in, IBA | located in, HDA PMID:15496452; IDA PMID:19435936; IEA
- GATA3: located in, HDA PMID:15610358
- SR45: located in, HDA PMID:15496452
- FKBP53: located in, HDA PMID:15496452
- PUM23: is active in, IBA | located in, IDA PMID:20214804; IDA PMID:21143677; IEA
- AT5G58420: located in, HDA PMID:15496452
- RPL16A: located in, HDA PMID:15496452
- NRPD1B: located in, IDA PMID:16839878; IDA PMID:22302148; IEA
- BBC1: located in, HDA PMID:15496452
- HTA10: located in, HDA PMID:15496452
- AT4G40040: located in, IDA PMID:25086063; IEA
- AS1: located in, IDA PMID:18713400
- AT2G36170: located in, HDA PMID:15496452
- D6PKL2: located in, HDA PMID:15610358
- AT5G57120 (nucleolar/coiled-body phosphoprotein): located in, HDA PMID:15496452; IEA
- MOS4: located in, HDA PMID:15496452
- AT5G15200: located in, HDA PMID:15496452
- AT2G03510 (SPFH/Band 7/PHB domain-containing membrane-associated protein family): located in, HDA PMID:15496452
- HSP81-3: located in, HDA PMID:15496452
- AT2G37990 (ribosome biogenesis regulatory protein (RRS1) family protein): is active in, IBA | located in, HDA PMID:15496452
- ALY4: located in, IDA PMID:15299117; HDA PMID:15496452; IEA
- PMH2: located in, HDA PMID:15496452
- AT4G26630: located in, IDA PMID:15496452; IEA
- OFP1: located in, IDA PMID:15781858
- AT5G48655: located in, IDA PMID:24255109
- AT2G04390: located in, HDA PMID:15496452
- AT5G59950: located in, IDA PMID:15299117; IEA
- AT5G14050: located in, IDA PMID:38513608; IEA
- AT3G07110: located in, HDA PMID:15496452
- AT5G25230: located in, HDA PMID:15496452
- AT5G44500: located in, HDA PMID:15496452
- AT1G66260 (RNA-binding (RRM/RBD/RNP motifs) family protein): located in, IDA PMID:15299117; IDA PMID:30576513; IEA
- DRH1: located in, IDA PMID:30576513
- AT4G27090 (Ribosomal protein L14): located in, HDA PMID:15496452
- RRP4 (ribosomal RNA processing 4): located in, IDA PMID:26828932; IEA
- AT3G05560: located in, HDA PMID:15496452
- RPP4: located in, IDA PMID:30518923
- AT2G27730 (copper ion binding protein): located in, HDA PMID:15496452
- DGL1: located in, HDA PMID:15496452
- AT4G18100: located in, HDA PMID:15496452
- HON5: located in, HDA PMID:15496452
- PUB49: located in, IDA PMID:41431286
- AT1G07920: located in, HDA PMID:15496452
- PYM: located in, IDA PMID:16953428; IEA
- MAGO: located in, HDA PMID:15496452; IEA
- AtRZ-1c: located in, HDA PMID:15496452
- PHB3: located in, HDA PMID:15496452
- AT2G18220: is active in, IBA | located in, IDA; IDA PMID:30338215; IEA
- AT5G56670: located in, HDA PMID:15496452
- RPS13A: located in, HDA PMID:15496452
- AT1G26370: is active in, IBA | located in, IDA PMID:23771891; IEA
- AT2G33710: located in, HDA PMID:15610358
- AT4G40030: located in, IDA PMID:25086063; IEA
- AT3G18600 (P-loop containing nucleoside triphosphate hydrolases superfamily protein): is active in, IBA | located in, HDA PMID:15496452
- AT3G60770: located in, HDA PMID:15496452
- AT3G56340: colocalizes with, IDA PMID:30186745
- AT2G19750: located in, HDA PMID:15496452
- AT1G18850: located in, HDA PMID:15496452
- AT3G45930: located in, HDA PMID:15496452
- RP1: located in, HDA PMID:15496452
- TOZ: is active in, IBA | located in, IDA PMID:17616738; IEA
- AT1G61730: located in, HDA PMID:15496452
- AT5G38720 (ribosomal RNA-processing 7 protein): located in, IDA PMID:30361235
- IMPA-2: located in, HDA PMID:15496452
- AtCDC48B: located in, HDA PMID:15496452
- VDAC3 (voltage dependent anion channel 3): located in, HDA PMID:15496452
- Iqd4: is active in, IBA | located in, IDA PMID:28115582; IEA
- EMB1144: located in, HDA PMID:15496452
- AT5G15550: located in, HDA PMID:15496452; IEA
- SKIP: located in, HDA PMID:15496452
- AT1G07820: located in, HDA PMID:15496452
- PDIL2-2 (PDI-like 2-2): located in, IDA PMID:30576513
- EMB2762: located in, IDA PMID:23382868; IEA
- Cpn60beta2: located in, HDA PMID:15496452
- CCR1: located in, HDA PMID:15496452
- RPL27AB (Ribosomal protein L18e/L15 superfamily protein): located in, HDA PMID:15496452
- TFIIIA: is active in, IBA | located in, IDA PMID:12711688; IEA
- AT5G59970: located in, HDA PMID:15496452
- AT2G30050: located in, HDA PMID:15496452
- SAP18: located in, HDA PMID:15496452
- HMGA (high mobility group A): is active in, IBA | located in, IDA PMID:30576513; ISS; IEA
- emb1507: located in, HDA PMID:15496452
- ACT7: located in, HDA PMID:15496452
- AT3G04920: located in, HDA PMID:15496452
- La1: located in, IDA PMID:17459889; IEA
- MGP1: located in, HDA PMID:15496452
- HDA3: located in, HDA PMID:15496452; TAS PMID:17293570; IEA
- FIB2: located in, IDA PMID:10829025; IMP PMID:10829025; HDA PMID:15496452; IDA PMID:18322146; 1 more
- HD2B: located in, HDA PMID:15496452; TAS PMID:17293570; IEA
- RPS6: located in, HDA PMID:15496452
- RPL24A: colocalizes with, IDA PMID:30186745
- AT2G47640: located in, HDA PMID:15496452
- AT3G21540 (transducin family protein / WD-40 repeat family protein): located in, HDA PMID:15496452; IEA
- RID2: is active in, IBA | located in, IDA PMID:21401745; IEA
- LIG1: located in, IDA PMID:25906993
- AT1G07660 (Histone superfamily protein): located in, HDA PMID:15496452
- MBF1C: located in, IDA PMID:16283071; IEA
- AT5G20290: located in, HDA PMID:15496452
- IQD3: is active in, IBA | located in, IDA PMID:28115582; IEA
- AT4G00238: located in, HDA PMID:15496452
- UBP23: located in, IDA PMID:36371501
- AT3G53730 (Histone superfamily protein): located in, HDA PMID:15496452
- MAPKKK7: located in, IDA PMID:15292395; IEA
- SNZ: located in, HDA PMID:15610358
- NOP56 (NOP56-like pre RNA processing ribonucleoprotein): located in, HDA PMID:15496452; HDA PMID:15610358; IEA
- AT1G63980: is active in, IBA | located in, IDA PMID:29375609; IEA
- AT2G01640: is active in, IDA PMID:33793900 | located in, IEA
- PWP2: located in, IDA PMID:23382868; IEA
- RAT5: located in, HDA PMID:15496452
- AHL1 (AT-hook motif nuclear-localized protein 1): located in, HDA PMID:15610358
- AT2G41840: located in, HDA PMID:15496452
- HTA8: located in, HDA PMID:15496452
- MBF1B (multiprotein bridging factor 1B): located in, IDA PMID:16283071; IEA
- RAC3: located in, HDA PMID:15469496
- TRB3: located in, IDA PMID:19947985; IDA PMID:26721861; IEA
- AT5G27120: located in, HDA PMID:15496452; IEA
- AT2G27710: located in, HDA PMID:15496452
- IMPA-1: located in, HDA PMID:15496452
- DEG9 (DegP protease 9): located in, HDA PMID:15496452
- AT3G26020: located in, IDA PMID:19672620; IEA
- AT1G01940: located in, IDA PMID:35262729
- FBA8: located in, HDA PMID:15496452
- AT2G19730: located in, IDA PMID:18305007; IEA
- SAC52: located in, HDA PMID:15496452
- GRP2: located in, IDA PMID:17963727; IEA
- AT5G27770: located in, HDA PMID:15496452
- AT1G29500: located in, HDA PMID:15610358
- AT5G11240: located in, IDA PMID:27443795; IEA
- emb2444: located in, HDA PMID:15496452
- AT1G21610: located in, IDA PMID:25086063; IEA
- PRF1: located in, HDA PMID:15469496
- AT3G22660: is active in, IDA PMID:37316549; IBA | located in, IDA PMID:26163696; IEA

Genes annotated directly: is active in, IBA (44):
PDE318, LSM6A, AT2G28600, AT4G37020, TOP1BETA, AT4G34910, AT5G22470, AT5G26180, PARP2, AT2G07110, AT5G51730, TOP1ALPHA, EMB2788, IQD24, AT2G19385, AT5G59460, AT4G37860, AT2G42650, PARP1, AT1G16810, AT3G24080, LSM6B, AT1G77030, AT1G71370, AT2G22720,
AT1G01760, MEE49, AT4G16630, AT2G15270, AT2G19540, MEE44, AT2G34357, AT1G71280, AT1G72270, AT5G64910, AT1G06380, FAS4, AT2G25720, AT4G30150, AT5G65900, AT5G05450, RRP41L, AT2G32415, HON4

Genes annotated directly: located in, IEA (119):
AT5G55660, AT3G09855, AT1G10490, AT1G67120, AT1G64253, AT1G54770, AT2G35742, SNOR105, AT5G01515, AT4G32175, MTR4, AT5G02520, AT3G61198, AT3G09105, AT3G01160, HDA6, AT5G08420, NRPB9B, AT2G35744, AT1G30545, AT3G04775, AT3G57000, AT3G06530, AT5G01505, AT4G28450,
AT4G12600, AT1G08117, AT1G11240, AT1G08113, AT1G75670, AT1G08123, GRP2B, AT1G13160, AT2G18900, AT4G08615, EDA14, AT1G52530, ATN, AT4G04205, AT1G63810, AT1G18745, AT3G13940, AT4G06965, POP1, DML1, AT3G57940, AT5G18180, AT1G26530, AT5G27140, AT1G42615,
GAF1, AT4G08625, AT4G00975, NRPB9A, AT3G48425, AT3G04975, AT1G08103, EMB1687, MBD6, AT3G10530, AT5G26680, AT5G11010, AT1G04230, AT5G36980, AT3G26480, AT5G61970, AT3G56510, AT3G05325, MEE12, AtPOT1a, AT1G06560, AT1G42440, AT3G25940, ATMND1, AT1G06547,
AT1G03935, AT5G43720, AT1G03502, AT5G17930, AT2G46192, U49.1, SNOR108, AT3G12860, AT1G02870, AT3G13230, AT5G15750, U3D, U3B, MUS81, AT5G08600, AT5G02645, AT5G38890, AT4G15770, AT2G35387, AT2G25355, AT1G48160, AT5G25080, ARP8, AT3G05355, AT1G12650,
MEE21, AT1G60080, AT4G28200, AT1G09083, EMB2271, AT5G09505, AT2G08725, eIF6B, AT5G52490, AT1G08643, AT1G30550, AT2G46230, AT3G07750, AT1G25260, IQD1, AT1G69070, AT5G22100, AT4G02400, AT5G60990

Genes annotated directly: is active in, IBA | located in, IEA (18):
AT4G31520 AT5G64420 AT2G31410 AT5G52820 AT1G51380 AT1G06720 AT5G06360 AT1G23280 AT1G50920 AT1G29320 AT5G30495 AT4G25730 AtNug2 RRP41 AT5G46840 AT3G46210 AT1G10300 STRS1

Genes annotated directly: located in, ISS; IEA (7):
- La2 (RNA recognition motif (RRM)-containing protein)
- AT1G67160 (F-box/kelch-repeat protein, putative (DUF295))
- AT5G63550 (DEK domain-containing chromatin associated protein)
- AT5G40530 (S-adenosyl-L-methionine-dependent methyltransferases superfamily protein)
- AT4G12820 (F-box/kelch-repeat protein, putative (DUF295))
- AT3G48710 (DEK domain-containing chromatin associated protein)
- AT3G03730 (F-box/kelch-repeat protein, putative (DUF295))

Shown not to apply (12):
- AT5G21900 (RNI-like superfamily protein): located in, IDA PMID:30466592
- NTF2B (nuclear transport factor 2B): located in, IDA PMID:16428596
- PRMT11 (arginine methyltransferase 11): located in, IDA PMID:17711414
- MBD7 (methyl-CPG-binding domain 7): located in, IDA PMID:17711414
- AT3G42660 (transducin family protein / WD-40 repeat family protein): located in, IDA PMID:28428341
- EDR1 (Protein kinase superfamily protein): located in, IDA PMID:21726375
- DRD1 (SNF2 domain-containing protein / helicase domain-containing protein): located in, IDA PMID:16839878
- AT5G14510 (ARM repeat superfamily protein): located in, IDA PMID:30466575
- U2B'' (U2 small nuclear ribonucleoprotein B): located in, IDA PMID:16624863
- AT1G06960 (RNA-binding (RRM/RBD/RNP motifs) family protein): located in, ISS
- NTF2A (nuclear transport factor 2A): located in, IDA PMID:16428596
- SIC (hydroxyproline-rich glycoprotein family protein): located in, IDA PMID:26888284

Further genes annotated to more specific terms (25):
RPB5C NRPB8A AT1G53690 AT3G28230 NRPB10 NRPB5 AT5G61330 AT4G04940 NRPB8B AT4G30990 NRPA1 AT1G49520 NRPB6B AT3G19080 AT1G61700 NRPB12 AT3G02560 AT3G18310 AT3G16680 AT4G02720 NRPA2 AT1G48830 NRPB6A RPC14 AT1G53200

GO term: nucleolus
A small, dense body one or more of which are present in the nucleus of eukaryotic cells. It is rich in RNA and protein, is not bounded by a limiting membrane, and is not seen during mitosis. Its prime function is the transcription of the nucleolar DNA into 45S ribosomal-precursor RNA, the processing of this RNA into 5.8S, 18S, and 28S components of ribosomal RNA, and the association of these components with 5S RNA and proteins synthesized outside the nucleolus. This association results in the formation of ribonucleoprotein precursors; these pass into the cytoplasm and mature into the 40S and 60S subunits of the ribosome.
Identifier: GO:0005730
Parent terms: is a intracellular membraneless organelle; part of nuclear lumen
Child terms with annotated genes: RNA polymerase I transcription regulator complex (5); fibrillar center (1); nucleolar ribonuclease P complex (3); RNA polymerase I complex (17); nucleolar chromatin (9); box H/ACA snoRNP complex (5); small-subunit processome (48); Pwp2p-containing subcomplex of 90S preribosome (4); t-UTP complex (1); UTP-C complex (1); Mpp10 complex (2); eNoSc complex (1); PeBoW complex (2)
